# multivesicular body, internal vesicle (GO:0097487)

Organism: Homo sapiens
Source: miEAA, GO Annotations indirect mature

microRNAs (42):
hsa-miR-1-3p hsa-miR-16-5p hsa-miR-181a-5p hsa-miR-181b-5p hsa-miR-181c-5p hsa-miR-181d-5p hsa-miR-183-5p hsa-miR-1908-5p hsa-miR-199a-3p hsa-miR-199a-5p hsa-miR-205-5p hsa-miR-24-3p hsa-miR-2467-5p hsa-miR-27b-3p hsa-miR-3120-3p hsa-miR-32-3p hsa-miR-335-5p hsa-miR-3609 hsa-miR-3919 hsa-miR-3943 hsa-miR-4262 hsa-miR-4470 hsa-miR-4756-3p hsa-miR-4763-5p hsa-miR-4775
hsa-miR-548ah-5p hsa-miR-548aj-5p hsa-miR-548az-5p hsa-miR-548f-5p hsa-miR-548g-5p hsa-miR-548t-5p hsa-miR-548x-5p hsa-miR-582-3p hsa-miR-582-5p hsa-miR-6758-5p hsa-miR-6847-3p hsa-miR-6854-5p hsa-miR-6856-5p hsa-miR-6890-3p hsa-miR-6894-3p hsa-miR-93-5p hsa-miR-95-5p
